# ADP-sugar pyrophosphatase activity

Organism: Mus musculus
Source: Gene Ontology annotations
Aspect: molecular function
Evidence codes: IEA electronic annotation; ISO sequence orthology; ISS sequence or structural similarity

Catalysis of the reaction: ADP-sugar + H2O = AMP + alpha-D-aldose 1-phosphate.

Genes annotated directly (1):
- Nudt5 (nudix hydrolase 5): enables, ISS; IEA; ISO

Further genes annotated to more specific terms (1):
- Nudt14 (nudix hydrolase 14)

Identifier: GO:0019144
Synonyms: ADP-sugar diphosphatase activity
Parent terms: is a pyrophosphatase activity
Child terms with annotated genes: ADP-glucose pyrophosphatase activity (1)
